Organism: Homo sapiens
Source: miEAA, NPInter mature

microRNAs (225):
hsa-miR-103a-2-5p, hsa-miR-604, hsa-miR-1255b-5p, hsa-miR-4306, hsa-miR-196a-3p, hsa-miR-486-3p, hsa-miR-466, hsa-miR-4458, hsa-miR-340-3p, hsa-miR-4262, hsa-miR-548a-3p, hsa-miR-302c-3p, hsa-miR-518a-3p, hsa-miR-4291, hsa-miR-875-3p, hsa-miR-374a-3p, hsa-miR-575, hsa-miR-1299, hsa-miR-518f-3p, hsa-miR-500a-3p, hsa-miR-3127-5p, hsa-miR-655-3p, hsa-miR-144-3p, hsa-miR-450b-3p, hsa-miR-7-1-3p,
hsa-miR-1227-3p, hsa-miR-155-3p, hsa-miR-590-3p, hsa-miR-33b-3p, hsa-miR-576-3p, hsa-miR-374c-5p, hsa-miR-493-3p, hsa-miR-152-3p, hsa-miR-629-3p, hsa-miR-29c-3p, hsa-miR-200b-3p, hsa-miR-544a, hsa-miR-30e-3p, hsa-miR-589-3p, hsa-miR-200a-3p, hsa-miR-218-2-3p, hsa-miR-3130-3p, hsa-miR-4272, hsa-miR-557, hsa-miR-31-5p, hsa-miR-1237-3p, hsa-miR-507, hsa-miR-425-3p, hsa-miR-19b-1-5p, hsa-miR-4303,
hsa-miR-3198, hsa-miR-539-5p, hsa-miR-519b-3p, hsa-miR-219a-1-3p, hsa-miR-942-5p, hsa-miR-1179, hsa-miR-19a-3p, hsa-miR-548f-3p, hsa-miR-409-3p, hsa-miR-1206, hsa-miR-2054, hsa-miR-626, hsa-miR-1225-3p, hsa-miR-1296-5p, hsa-miR-20b-3p, hsa-miR-183-3p, hsa-miR-501-3p, hsa-miR-3188, hsa-miR-299-3p, hsa-miR-935, hsa-miR-34a-3p, hsa-miR-3157-5p, hsa-miR-2355-5p, hsa-miR-513b-5p, hsa-miR-133a-3p,
hsa-miR-545-3p, hsa-miR-105-3p, hsa-miR-148b-3p, hsa-miR-1825, hsa-miR-579-3p, hsa-miR-223-3p, hsa-miR-508-3p, hsa-miR-100-5p, hsa-miR-181a-3p, hsa-miR-518d-3p, hsa-miR-149-3p, hsa-miR-9-3p, hsa-miR-137-3p, hsa-miR-3118, hsa-miR-495-3p, hsa-miR-32-3p, hsa-miR-523-3p, hsa-miR-520h, hsa-miR-550a-5p, hsa-miR-1238-3p, hsa-miR-520a-3p, hsa-miR-320a-3p, hsa-miR-338-3p, hsa-miR-515-3p, hsa-miR-320b,
hsa-miR-767-3p, hsa-miR-192-3p, hsa-miR-181c-3p, hsa-miR-300, hsa-miR-922, hsa-miR-3168, hsa-miR-527, hsa-miR-92a-1-5p, hsa-miR-525-3p, hsa-miR-569, hsa-miR-496, hsa-miR-1255a, hsa-miR-4271, hsa-miR-222-3p, hsa-miR-548d-3p, hsa-miR-934, hsa-miR-143-3p, hsa-miR-200c-3p, hsa-miR-2114-3p, hsa-miR-3190-5p, hsa-miR-520g-3p, hsa-miR-497-3p, hsa-miR-1258, hsa-miR-30d-3p, hsa-miR-15b-5p,
hsa-miR-31-3p, hsa-miR-516b-3p, hsa-miR-1183, hsa-miR-2115-3p, hsa-miR-628-3p, hsa-miR-548p, hsa-miR-2117, hsa-miR-133b, hsa-miR-548n, hsa-miR-126-3p, hsa-miR-196b-3p, hsa-miR-148a-3p, hsa-miR-24-2-5p, hsa-miR-4252, hsa-miR-335-3p, hsa-miR-29b-1-5p, hsa-miR-3065-3p, hsa-miR-16-1-3p, hsa-miR-4500, hsa-miR-2052, hsa-miR-519c-3p, hsa-miR-29b-2-5p, hsa-miR-577, hsa-miR-876-3p, hsa-miR-25-3p,
hsa-miR-548e-3p, hsa-miR-1284, hsa-miR-632, hsa-miR-3121-3p, hsa-miR-363-3p, hsa-miR-3140-3p, hsa-miR-3126-3p, hsa-miR-221-3p, hsa-miR-30b-3p, hsa-miR-519e-3p, hsa-miR-526a-5p, hsa-miR-1252-5p, hsa-miR-3181, hsa-miR-518c-3p, hsa-miR-651-5p, hsa-miR-320c, hsa-miR-181d-5p, hsa-miR-3149, hsa-miR-93-3p, hsa-miR-499a-3p, hsa-miR-30a-3p, hsa-miR-519a-3p, hsa-miR-92b-3p, hsa-miR-593-3p, hsa-miR-2116-3p,
hsa-miR-580-3p, hsa-miR-107, hsa-miR-216b-5p, hsa-miR-381-3p, hsa-miR-3182, hsa-miR-586, hsa-miR-320d, hsa-miR-1236-3p, hsa-miR-2276-3p, hsa-miR-185-3p, hsa-miR-195-3p, hsa-miR-520c-3p, hsa-miR-4288, hsa-miR-1226-3p, hsa-miR-205-3p, hsa-miR-151a-3p, hsa-miR-3125, hsa-miR-377-3p, hsa-miR-142-3p, hsa-miR-4277, hsa-miR-4259, hsa-miR-3167, hsa-miR-630, hsa-miR-571, hsa-miR-610,
hsa-miR-664a-3p, hsa-miR-29a-3p, hsa-miR-367-3p, hsa-miR-3174, hsa-miR-98-5p, hsa-miR-429, hsa-miR-607, hsa-miR-522-3p, hsa-miR-518e-3p, hsa-miR-374b-3p, hsa-miR-4309, hsa-miR-202-3p, hsa-miR-410-3p, hsa-miR-562, hsa-miR-141-3p, hsa-miR-502-3p, hsa-miR-603, hsa-miR-224-3p, hsa-miR-4321, hsa-miR-654-3p, hsa-miR-548g-3p, hsa-miR-181b-5p, hsa-miR-30c-1-3p, hsa-miR-16-2-3p, hsa-miR-4255

microRNA set: ATP2A2
